platelet dense tubular network membrane
Sus scrofa, Gene Ontology annotations

The lipid bilayer surrounding the platelet dense tubular network.

Identifier: GO:0031095
Parent terms: is a bounding membrane of organelle; part of platelet dense tubular network
Aspect: cellular component
Evidence codes: IEA electronic annotation

Genes annotated directly (1):
- DMTN (dematin actin binding protein): located in, IEA
